# NCI-H2342

Organism: Homo sapiens
Source: Harmonizome dataset COSMIC Cell Line Gene CNV Profiles
Set type: cell line
Association: gene-cell line associations by copy number variation of gene across cell lines
Measurement: copy number variation by microarray

disease: adenocarcinoma; non-small cell lung cancer (Cell Line Ontology, CLO_0008073)

High copy number (86):
- SLC16A7 (solute carrier family 16 member 7)
- LRIG3 (leucine rich repeats and immunoglobulin like domains 3)
- INHBC (inhibin subunit beta C)
- GLI1 (GLI family zinc finger 1)
- INHBE (inhibin subunit beta E)
- ARHGAP9 (Rho GTPase activating protein 9)
- MARS1 (methionyl-tRNA synthetase 1)
- DDIT3 (DNA damage inducible transcript 3)
- MBD6 (methyl-CpG binding domain protein 6)
- ATP23 (ATP23 metallopeptidase and ATP synthase assembly factor homolog)
- DCTN2 (dynactin subunit 2)
- LOC100506844
- EEF1AKMT3 (EEF1A lysine methyltransferase 3)
- CTDSP2 (CTD small phosphatase 2)
- MIR26A2 (microRNA 26a-2)
- MARCHF9 (membrane associated ring-CH-type finger 9)
- METTL1 (methyltransferase 1, tRNA methylguanosine)
- CYP27B1 (cytochrome P450 family 27 subfamily B member 1)
- AVIL (advillin)
- TSFM (Ts translation elongation factor, mitochondrial)
- PIP4K2C (phosphatidylinositol-5-phosphate 4-kinase type 2 gamma)
- DTX3 (deltex E3 ubiquitin ligase 3)
- TSPAN31 (tetraspanin 31)
- SLC26A10P (solute carrier family 26 member 10, pseudogene)
- ANKRD7 (ankyrin repeat domain 7)
- B4GALNT1 (beta-1,4-N-acetyl-galactosaminyltransferase 1)
- AGAP2 (ArfGAP with GTPase domain, ankyrin repeat and PH domain 2)
- NAA38 (N-alpha-acetyltransferase 38, NatC auxiliary subunit)
- CDK4 (cyclin dependent kinase 4)
- AGAP2-AS1 (AGAP2 antisense RNA 1)
- ARHGEF25 (Rho guanine nucleotide exchange factor 25)
- CTTNBP2 (cortactin binding protein 2)
- MIR30D (microRNA 30d)
- MIR30B (microRNA 30b)
- ST3GAL1 (ST3 beta-galactoside alpha-2,3-sialyltransferase 1)
- ZFAT-AS1 (ZFAT antisense RNA 1)
- LOC286094
- ZFAT (zinc finger and AT-hook domain containing)
- SACK1A-AS1 (SACK1A antisense RNA 1)
- SACK1A (scaffolding CK1 anchoring protein A)
- DERL1 (derlin 1)
- ZHX2 (zinc fingers and homeoboxes 2)
- C8orf76 (chromosome 8 open reading frame 76)
- MIR4663 (microRNA 4663)
- RNF139 (ring finger protein 139)
- KLHL38 (kelch like family member 38)
- ATAD2 (ATPase family AAA domain containing 2)
- TYW2 (tRNA wybutosine-synthesizing protein 2)
- NTAQ1 (N-terminal glutamine amidase 1)
- FBXO32 (F-box protein 32)
- ZHX1 (zinc fingers and homeoboxes 1)
- ANXA13 (annexin A13)
- TMEM65 (transmembrane protein 65)
- MTSS1 (MTSS I-BAR domain containing 1)
- TATDN1 (TatD DNase domain containing 1)
- NDUFB9 (NADH:ubiquinone oxidoreductase subunit B9)
- FAM91A1 (family with sequence similarity 91 member A1)
- FER1L6-AS1 (FER1L6 antisense RNA 1)
- ZNF572 (zinc finger protein 572)
- FER1L6 (fer-1 like family member 6)
- SQLE (squalene epoxidase)
- WASHC5 (WASH complex subunit 5)
- NSMCE2 (NSE2 SUMO ligase component of SMC5/6 complex)
- TRIB1 (tribbles pseudokinase 1)
- CCDC26 (CCDC26 long non-coding RNA)
- LINC00861 (long independently transcribed non-coding RNA 861)
- LRATD2 (LRAT domain containing 2)
- R3HDM2 (R3H domain containing 2)
- PCAT1 (prostate cancer associated transcript 1)
- KIF5A (kinesin family member 5A)
- MIR1206 (microRNA 1206)
- OS9 (OS9 endoplasmic reticulum lectin)
- MIR1205 (microRNA 1205)
- MIR1208 (microRNA 1208)
- MIR1207 (microRNA 1207)
- LINC02912 (long independently transcribed non-coding RNA 2912)
- CCAT1 (colon cancer associated transcript 1)
- NDRG1 (N-myc downstream regulated 1)
- POU5F1B (POU class 5 homeobox 1B)
- CCN4 (cellular communication network factor 4)
- PRDM9 (PR/SET domain 9)
- PMCHL1 (pro-melanin concentrating hormone like 1 (pseudogene))
- CDH12 (cadherin 12)
- GUSBP1 (GUSB pseudogene 1)
- MIR1204 (microRNA 1204)
- PVT1 (Pvt1 oncogene)

Low copy number (55):
- APOBEC3C (apolipoprotein B mRNA editing enzyme catalytic subunit 3C)
- APOBEC3B (apolipoprotein B mRNA editing enzyme catalytic subunit 3B)
- APOBEC3A_B (APOBEC3A and APOBEC3B deletion hybrid)
- MITF (melanocyte inducing transcription factor)
- GPR27 (G protein-coupled receptor 27)
- PROK2 (prokineticin 2)
- EIF4E3 (eukaryotic translation initiation factor 4E family member 3)
- MIR1284 (microRNA 1284)
- GXYLT2 (glucoside xylosyltransferase 2)
- SHQ1 (SHQ1, H/ACA ribonucleoprotein assembly factor)
- PDZRN3 (PDZ domain containing ring finger 3)
- MIR4444-1 (microRNA 4444-1)
- EBLN2 (endogenous Bornavirus like nucleoprotein 2)
- INTS4 (integrator complex subunit 4)
- ZNF717 (zinc finger protein 717)
- MIR4273 (microRNA 4273)
- MIR1324 (microRNA 1324)
- CNTN3 (contactin 3)
- FLJ20518
- OR4M2 (olfactory receptor family 4 subfamily M member 2)
- OR4N3P (olfactory receptor family 4 subfamily N member 3 pseudogene)
- ROBO2 (roundabout guidance receptor 2)
- FOXP1 (forkhead box P1)
- ROBO1 (roundabout guidance receptor 1)
- PPP4R2 (protein phosphatase 4 regulatory subunit 2)
- OR4N4 (olfactory receptor family 4 subfamily N member 4)
- GOLGA6L1 (golgin A6 family like 1)
- GOLGA8DP (golgin A8 family member D, pseudogene)
- LOC646214 (p21 (RAC1) activated kinase 2 pseudogene)
- LOC727924
- REREP3 (arginine-glutamic acid dipeptide repeats pseudogene 3)
- SAMSN1 (SAM domain, SH3 domain and nuclear localization signals 1)
- ABCC13 (ATP binding cassette subfamily C member 13 (pseudogene))
- ANKRD20A11P (ankyrin repeat domain 20 family member A11, pseudogene)
- POTED (POTE ankyrin domain family member D)
- HSPA13 (heat shock protein family A (Hsp70) member 13)
- RBM11 (RNA binding motif protein 11)
- CHEK2P2 (CHEK2 pseudogene 2)
- SAMSN1-AS1 (SAMSN1 antisense RNA 1)
- LOC388813
- CSMD1 (CUB and Sushi multiple domains 1)
- LIPI (lipase I)
- NRIP1 (nuclear receptor interacting protein 1)
- GOLGA6L6 (golgin A6 family like 6 (gene/pseudogene))
- GOLGA8CP (golgin A8 family member C, pseudogene)
- HERC2P7 (HERC2 pseudogene 7)
- MIR4509-1 (microRNA 4509-1)
- NF1P2 (neurofibromin 1 pseudogene 2)
- NBEAP1 (neurobeachin pseudogene 1)
- POTEB (POTE ankyrin domain family member B)
- HERC2P3 (HERC2 pseudogene 3)
- FAM86DP (family with sequence similarity 86 member D, pseudogene)
- GSTT1 (glutathione S-transferase theta 1)
- GSTTP2 (glutathione S-transferase theta pseudogene 2)
- LOC391322 (D-dopachrome tautomerase-like)
